TG(20:4(5Z,8Z,11Z,14Z)/22:5(7Z,10Z,13Z,16Z,19Z)/20:5(5Z,8Z,11Z,14Z,17Z))
Homo sapiens, Harmonizome dataset HMDB Metabolites of Enzymes

Link: http://www.hmdb.ca/metabolites/HMDB54316
Set type: metabolite
Association: protein-metabolite associations by manual literature curation
Measurement: association by literature curation

Genes (34):
APOA1, APOA4, APOA5, APOB, APOC3, APOE, CD36, CEL, CES1, CETP, CPT1A, CPT1B, CPT2, DGAT1, DGAT2, LIPA, LIPC, LIPE, LIPF, LIPG, LPL, MGLL, MOGAT1, MOGAT2, MOGAT3,
MTTP, P4HB, PLB1, PNLIP, PNLIPRP1, PNLIPRP2, PNPLA3, PNPLA4, SLC27A1
